# glucose transporter complex

Organism: Rattus norvegicus
Source: Gene Ontology annotations
Aspect: cellular component
Evidence codes: IEA electronic annotation; ISO sequence orthology

A protein complex facilitating glucose transport into, out of or within a cell, or between cells.

Genes annotated directly (1):
- Slc2a1 (solute carrier family 2 member 1): part of, IEA; ISO

Identifier: GO:1990350
Parent terms: is a transporter complex
